GO term: protein localization to endosome
Species: Gallus gallus
Database: Gene Ontology annotations
Description: A process in which a protein is transported to, or maintained in, a location within an endosome.
Identifier: GO:0036010
Synonyms: protein localisation in endosome; protein localization in endosome
Parent terms: is a protein localization to organelle
Aspect: biological process
Evidence codes: IBA biological aspect of ancestor; IEA electronic annotation; ISA sequence alignment

Genes annotated directly (4):
- ARF6 (ADP ribosylation factor 6): involved in, IBA; IEA
- RCSD1 (RCSD domain containing 1): involved in, IBA
- TOLLIP (toll interacting protein): involved in, IEA; ISA PMID:12814703
- WASHC2C (WASH complex subunit 2C): involved in, IBA

Genes annotated directly: involved in, IEA (5):
CDC50A VPS35 PACSIN2 RAB35 MICALL1
